Organism: Homo sapiens
Source: KEA3, STRING.bind library
Content: physical partners from STRING

Interacting proteins (82):
- BCCIP (BRCA2 and CDKN1A interacting protein)
- CCNA1 (cyclin A1)
- CCNA2 (cyclin A2)
- CCNB1 (cyclin B1)
- CCNC (cyclin C)
- CCND1 (cyclin D1)
- CCND2 (cyclin D2)
- CCND3 (cyclin D3)
- CCNE1 (cyclin E1)
- CCNE2 (cyclin E2)
- CCNH (cyclin H)
- CCNK (cyclin K)
- CCNL1 (cyclin L1)
- CCNL2 (cyclin L2)
- CCNQ (cyclin Q)
- CCNT1 (cyclin T1)
- CCNT2 (cyclin T2)
- CCNY (cyclin Y)
- CDK1 (cyclin dependent kinase 1)
- CDK11A (cyclin dependent kinase 11A)
- CDK11B (cyclin dependent kinase 11B)
- CDK12 (cyclin dependent kinase 12)
- CDK14 (cyclin dependent kinase 14)
- CDK15 (cyclin dependent kinase 15)
- CDK16 (cyclin dependent kinase 16)
- CDK17 (cyclin dependent kinase 17)
- CDK18 (cyclin dependent kinase 18)
- CDK2 (cyclin dependent kinase 2)
- CDK20 (cyclin dependent kinase 20)
- CDK3 (cyclin dependent kinase 3)
- CDK4 (cyclin dependent kinase 4)
- CDK6 (cyclin dependent kinase 6)
- CDK7 (cyclin dependent kinase 7)
- CDK9 (cyclin dependent kinase 9)
- CDKN1A (cyclin dependent kinase inhibitor 1A)
- CDKN2D (cyclin dependent kinase inhibitor 2D)
- CKS1B (CDC28 protein kinase regulatory subunit 1B)
- CKS2 (CDC28 protein kinase regulatory subunit 2)
- CNPPD1 (cyclin Pas1/PHO80 domain containing 1)
- CTDP1 (CTD phosphatase 1)
- ERCC2 (ERCC excision repair 2, TFIIH core complex helicase subunit)
- ERCC3 (ERCC excision repair 3, TFIIH core complex helicase subunit)
- GTF2B (general transcription factor IIB)
- GTF2H1 (general transcription factor IIH subunit 1)
- GTF2H2 (general transcription factor IIH subunit 2)
- GTF2H2C (GTF2H2 family member C)
- GTF2H3 (general transcription factor IIH subunit 3)
- GTF2H4 (general transcription factor IIH subunit 4)
- MAPK1 (mitogen-activated protein kinase 1)
- MAPK11 (mitogen-activated protein kinase 11)
- MAPK12 (mitogen-activated protein kinase 12)
- MAPK13 (mitogen-activated protein kinase 13)
- MAPK14 (mitogen-activated protein kinase 14)
- MAPK15 (mitogen-activated protein kinase 15)
- MAPK3 (mitogen-activated protein kinase 3)
- MAPK4 (mitogen-activated protein kinase 4)
- MAPK6 (mitogen-activated protein kinase 6)
- MAPK7 (mitogen-activated protein kinase 7)
- MED26 (mediator complex subunit 26)
- MMS19 (MMS19 cytosolic iron-sulfur assembly component)
- MNAT1 (MNAT1 component of CDK activating kinase)
- NCBP1 (nuclear cap binding protein subunit 1)
- NELFE (negative elongation factor complex member E)
- POLR1A (RNA polymerase I subunit A)
- POLR1D (RNA polymerase I and III subunit D)
- POLR2A (RNA polymerase II subunit A)
- POLR2C (RNA polymerase II subunit C)
- POLR2G (RNA polymerase II subunit G)
- POLR2H (RNA polymerase II, I and III subunit H)
- POLR3A (RNA polymerase III subunit A)
- RNMT (RNA guanine-7 methyltransferase)
- SUPT16H (SPT16 homolog, facilitates chromatin remodeling subunit)
- SUPT4H1 (SPT4 homolog, DSIF elongation factor subunit)
- SUPT5H (SPT5 homolog, DSIF elongation factor subunit)
- TCEA1 (transcription elongation factor A1)
- TCEA2 (transcription elongation factor A2)
- TCEA3 (transcription elongation factor A3)
- TCEANC (transcription elongation factor A N-terminal and central domain containing)
- TCEANC2 (transcription elongation factor A N-terminal and central domain containing 2)
- TEN1-CDK3 (TEN1-CDK3 readthrough (NMD candidate))
- UBLCP1 (ubiquitin like domain containing CTD phosphatase 1)
- UBXN7 (UBX domain protein 7)

Kinase: CDK13 (cyclin dependent kinase 13)
